# trace-amine receptor activity

Organism: Gallus gallus
Source: Gene Ontology annotations
Aspect: molecular function
Evidence codes: IBA biological aspect of ancestor; IEA electronic annotation

Combining with a trace amine to initiate a change in cell activity. Trace amines are biogenic amines that are synthesized from aromatic amino acids and are substrates for monoamine oxidase, and are therefore detectable only at trace levels in mammals.

Genes annotated directly (3):
- A0A8V0XNW2: enables, IEA; IBA
- TAAR1 (trace amine associated receptor 1): enables, IEA; IBA
- TAAR2 (trace amine associated receptor 2): enables, IEA; IBA

Identifier: GO:0001594
Parent terms: is a G protein-coupled amine receptor activity
Child terms with annotated genes: trimethylamine receptor activity (1)
